Disease: tetrahydrobiopterin-unresponsive phenylketonuria
Species: Homo sapiens
Database: GenCC gene-disease validity submissions
Identifier: MONDO:1060258

Genes (1):
- PAH (phenylalanine hydroxylase): supportive (autosomal recessive, Orphanet) PMID:29025426
